Organism: Homo sapiens
Source: miEAA, miRTarBase mature

microRNAs (63):
hsa-miR-373-3p, hsa-miR-6506-5p, hsa-miR-106b-5p, hsa-miR-500b-3p, hsa-miR-4731-5p, hsa-miR-326, hsa-miR-6764-3p, hsa-miR-3191-5p, hsa-miR-186-3p, hsa-miR-520b-3p, hsa-miR-330-5p, hsa-miR-5089-5p, hsa-miR-3135b, hsa-miR-877-5p, hsa-miR-302e, hsa-miR-4252, hsa-miR-512-3p, hsa-miR-301a-3p, hsa-miR-6866-5p, hsa-miR-301b-3p, hsa-miR-302d-3p, hsa-miR-6511a-3p, hsa-miR-6511b-3p, hsa-miR-526b-3p, hsa-miR-520e-3p,
hsa-miR-20a-5p, hsa-miR-328-3p, hsa-miR-6784-3p, hsa-miR-619-5p, hsa-miR-6807-5p, hsa-miR-5589-5p, hsa-miR-130b-3p, hsa-miR-520h, hsa-miR-1229-3p, hsa-miR-4430, hsa-miR-3666, hsa-miR-519d-3p, hsa-miR-372-3p, hsa-miR-106a-3p, hsa-miR-20b-5p, hsa-miR-3663-5p, hsa-miR-520g-3p, hsa-miR-520c-3p, hsa-miR-6824-3p, hsa-miR-7152-3p, hsa-miR-302c-3p, hsa-miR-520d-3p, hsa-miR-122-5p, hsa-miR-504-3p, hsa-miR-454-3p,
hsa-miR-6862-3p, hsa-miR-532-3p, hsa-miR-130a-3p, hsa-miR-93-5p, hsa-miR-302b-3p, hsa-miR-518c-5p, hsa-miR-4295, hsa-miR-17-5p, hsa-miR-302a-3p, hsa-miR-3652, hsa-miR-520a-3p, hsa-miR-191-3p, hsa-miR-106a-5p

microRNA set: MED18
